Organism: Homo sapiens
Source: Harmonizome dataset HMDB Metabolites of Enzymes
Set type: metabolite
Association: protein-metabolite associations by manual literature curation
Measurement: association by literature curation

Genes (34):
PNPLA3 DGAT2 LIPC MOGAT1 MGLL CPT1B LIPF APOA4 MOGAT3 LPL MTTP PNPLA4 SLC27A1 PNLIPRP1 MOGAT2 P4HB CPT1A PNLIPRP2 APOB CPT2 CES1 APOE CETP APOA5 PNLIP
DGAT1 LIPE PLB1 APOA1 CD36 LIPA LIPG APOC3 CEL

Gene set: TG(24:1(15Z)/20:4(8Z,11Z,14Z,17Z)/22:5(7Z,10Z,13Z,16Z,19Z))
Link: http://www.hmdb.ca/metabolites/HMDB52330
